axonogenesis (GO:0007409)
Rattus norvegicus, miEAA, GO Annotations indirect mature

microRNAs (17):
- rno-miR-320-3p
- rno-miR-1-3p
- rno-miR-181d-3p
- rno-miR-290
- rno-miR-125b-5p
- rno-miR-146a-5p
- rno-miR-17-5p
- rno-miR-181a-5p
- rno-miR-16-5p
- rno-miR-378a-3p
- rno-miR-34a-5p
- rno-miR-195-5p
- rno-miR-31a-5p
- rno-miR-15b-5p
- rno-miR-26a-5p
- rno-miR-34a-3p
- rno-miR-128-3p
